Organism: Rattus norvegicus
Source: Gene Ontology annotations
Aspect: biological process
Evidence codes: IEA electronic annotation; ISO sequence orthology; ISS sequence or structural similarity

Genes annotated directly (4):
- Bcl2l1 (Bcl2-like 1): involved in, ISS; ISO
- Cxcr3 (C-X-C motif chemokine receptor 3): involved in, ISS; ISO
- Fzd3 (frizzled class receptor 3): involved in, IEA; ISO
- Gcg (glucagon): acts upstream of or within, ISO

Genes annotated directly: involved in, ISO (5):
- Cidea (cell death-inducing DFFA-like effector a)
- Dffa (DNA fragmentation factor subunit alpha)
- Hspd1 (heat shock protein family D (Hsp60) member 1)
- Mir30b (microRNA 30b)
- Mirlet7b (microRNA let-7b)

GO term: negative regulation of execution phase of apoptosis
Any process that stops, prevents or reduces the frequency, rate or extent of execution phase of apoptosis.
Identifier: GO:1900118
Synonyms: down regulation of execution phase of apoptosis; down-regulation of execution phase of apoptosis; downregulation of execution phase of apoptosis
Parent terms: is a negative regulation of apoptotic process; is a regulation of execution phase of apoptosis
Regulates: negatively regulates execution phase of apoptosis
